Relations of Homo sapiens PRR16 in curated interaction databases, through Pathway Commons

PRR16 interacts with ABI2 (IntAct/BioGRID) [PMID 25416956, 29892012, 32296183]; APP (BioGRID) [PMID 21832049]; DAPK1 (IntAct/BioGRID) [PMID 29513927]; DDX39A (BioGRID) [PMID 32393512]; DLG4 (IntAct/BioGRID) [PMID 21653829]; ERP29 (IntAct/BioGRID) [PMID 30021884]; GCLC (BioGRID) [PMID 33961781]; NCK2 (IntAct/BioGRID) [PMID 32296183]; NEDD4 (BioGRID) [PMID 19953087]; NEDD4L (BioGRID) [PMID 19953087]; NOD2 (BioGRID) [PMID 27812135]; PPP1CA (IntAct/BioGRID) [PMID 22321011]; PPP1CC (BioGRID) [PMID 23080069]; SMURF1 (BioGRID) [PMID 20804422].